Disease: Hereditary Diffuse Leukoencephalopathy with Spheroids 2
Species: Homo sapiens
Database: Rat Genome Database disease ontology annotations
Description: An autosomal dominant neurodegenerative disorder characterized by progressive cognitive and executive dysfunction, psychiatric disturbances, and neurologic symptoms, such as gait abnormalities, paresis, seizures, and rigidity. Caused by heterozygous mutation in the AARS1 gene on chromosome 16q22.
Identifier: DOID:9008175
Synonyms: HDLS2; hereditary diffuse leukoencephalopathy with spheroids, Swedish type
Parent terms: is a autosomal dominant disease; is a leukodystrophy; is a Leukoencephalopathies
Evidence codes: IAGP association of genotype and phenotype

Genes annotated directly (1):
- AARS1 (alanyl-tRNA synthetase 1): IAGP from ClinVar; IAGP from OMIM; IAGP from ClinVar PMID:25741868
